Gene set: GOBP_PROTEIN_ACYLATION
Species: Homo sapiens
Database: MSigDB 2026.2.Hs, GO biological process
Description: protein acylation
Exact source: GO:0043543

Members (62):
AANAT ATAT1 BAG6 BMAL1 CDYL CEP295 CLIP3 CLOCK DIP2A DIP2B DSCC1 EP300 ESCO1 ESCO2 FOXO1 GLUL GOLGA7 GTF2B HAT1 HHATL ING4 ING5 KAT2A KAT2B KAT7
KLF15 MAGEA2 MAGEA2B MBOAT4 NAA11 NAA20 NAA50 NAA60 NAA80 NAT10 NAT8 NAT8B NMT1 NMT2 PORCN PPM1A PPM1B SELENOK SIRT1 SPHK1 XBP1 ZDHHC11 ZDHHC12 ZDHHC14 ZDHHC15
ZDHHC17 ZDHHC18 ZDHHC19 ZDHHC2 ZDHHC21 ZDHHC22 ZDHHC23 ZDHHC3 ZDHHC5 ZDHHC7 ZDHHC8 ZDHHC9
